# sweet taste receptor activity

Organism: Bos taurus
Source: Gene Ontology annotations
Aspect: molecular function
Evidence codes: IBA biological aspect of ancestor; IEA electronic annotation

Combining with soluble sweet compounds to initiate a change in cell activity. These receptors are responsible for the sense of sweet taste.

Genes annotated directly (2):
- TAS1R2 (taste 1 receptor member 2): contributes to, IBA; IEA | enables, IEA
- TAS1R3 (taste 1 receptor member 3): contributes to, IBA; IEA

Identifier: GO:0033041
Parent terms: is a taste receptor activity
